Gene set: pes cavus
Species: Homo sapiens
Database: Harmonizome dataset HPO Gene-Disease Associations
Description: The presence of an unusually high plantar arch. Also called high instep, pes cavus refers to a distinctly hollow form of the sole of the foot when it is bearing weight. (Human Phenotype Ontology, HP_0001761)
Link: http://compbio.charite.de/hpoweb/showterm?id=HP:0001761
Set type: phenotype
Association: gene-phenotype associations by mapping disease genes to disease phenotypes
Measurement: association by data aggregation

Genes (129):
- HSPB1 (heat shock protein family B (small) member 1)
- PHYH (phytanoyl-CoA 2-hydroxylase)
- GCH1 (GTP cyclohydrolase 1)
- RAB7A (RAB7A, member RAS oncogene family)
- LAMP2 (lysosome associated membrane protein 2)
- KIF5A (kinesin family member 5A)
- AIFM1 (apoptosis inducing factor mitochondria associated 1)
- LRSAM1 (leucine rich repeat and sterile alpha motif containing 1)
- PQBP1 (polyglutamine binding protein 1)
- RTN2 (reticulon 2)
- EZH2 (enhancer of zeste 2 polycomb repressive complex 2 subunit)
- GAN (gigaxonin)
- PLEKHG5 (pleckstrin homology and RhoGEF domain containing G5)
- MMP2 (matrix metallopeptidase 2)
- PEX7 (peroxisomal biogenesis factor 7)
- GJC2 (gap junction protein gamma 2)
- HSPB8 (heat shock protein family B (small) member 8)
- EGR2 (early growth response 2)
- BIN1 (bridging integrator 1)
- IL17RD (interleukin 17 receptor D)
- PROK2 (prokineticin 2)
- NSD1 (nuclear receptor binding SET domain protein 1)
- KARS1 (lysyl-tRNA synthetase 1)
- KIF1B (kinesin family member 1B)
- CUL4B (cullin 4B)
- IDS (iduronate 2-sulfatase)
- SPG7 (SPG7 matrix AAA peptidase subunit, paraplegin)
- SLC33A1 (solute carrier family 33 member 1)
- RET (ret proto-oncogene)
- NEFL (neurofilament light chain)
- NIPA1 (NIPA magnesium transporter 1)
- TDP1 (tyrosyl-DNA phosphodiesterase 1)
- LMNA (lamin A/C)
- AARS1 (alanyl-tRNA synthetase 1)
- SLC6A8 (solute carrier family 6 member 8)
- ZFYVE26 (zinc finger FYVE-type containing 26)
- ABHD12 (abhydrolase domain containing 12, lysophospholipase)
- FEZF1 (FEZ family zinc finger 1)
- MPZ (myelin protein zero)
- DDHD1 (DDHD domain containing 1)
- WASHC5 (WASH complex subunit 5)
- LBR (lamin B receptor)
- ACTA1 (actin alpha 1, skeletal muscle)
- COASY (Coenzyme A synthase)
- GJB1 (gap junction protein beta 1)
- HSD17B4 (hydroxysteroid 17-beta dehydrogenase 4)
- PROKR2 (prokineticin receptor 2)
- SEMA3A (semaphorin 3A)
- FLRT3 (fibronectin leucine rich transmembrane protein 3)
- BSCL2 (BSCL2 lipid droplet biogenesis associated, seipin)
- DNAJB2 (DnaJ heat shock protein family (Hsp40) member B2)
- SH3TC2 (SH3 domain and tetratricopeptide repeats 2)
- MAFB (MAF bZIP transcription factor B)
- PRX (periaxin)
- TTPA (alpha tocopherol transfer protein)
- MYH7 (myosin heavy chain 7)
- DCAF8 (DDB1 and CUL4 associated factor 8)
- CYP7B1 (cytochrome P450 family 7 subfamily B member 1)
- TRIM2 (tripartite motif containing 2)
- SPG11 (SPG11 vesicle trafficking associated, spatacsin)
- DYNC1H1 (dynein cytoplasmic 1 heavy chain 1)
- IDUA (alpha-L-iduronidase)
- PDK3 (pyruvate dehydrogenase kinase 3)
- GJB2 (gap junction protein beta 2)
- CHD7 (chromodomain helicase DNA binding protein 7)
- FGF17 (fibroblast growth factor 17)
- CTDP1 (CTD phosphatase 1)
- ANOS1 (anosmin 1)
- SOX10 (SRY-box transcription factor 10)
- NSUN2 (NOP2/Sun RNA methyltransferase 2)
- PCNA (proliferating cell nuclear antigen)
- SLC5A7 (solute carrier family 5 member 7)
- FBN1 (fibrillin 1)
- DUSP6 (dual specificity phosphatase 6)
- REEP1 (receptor accessory protein 1)
- SETX (senataxin)
- FGF14 (fibroblast growth factor 14)
- TPM3 (tropomyosin 3)
- CAV3 (caveolin 3)
- SPTLC1 (serine palmitoyltransferase long chain base subunit 1)
- COQ8A (coenzyme Q8A)
- NLRP3 (NLR family pyrin domain containing 3)
- SPART (spartin)
- FGFR1 (fibroblast growth factor receptor 1)
- SACS (sacsin molecular chaperone)
- CHMP1A (charged multivesicular body protein 1A)
- VAMP1 (vesicle associated membrane protein 1)
- FGF8 (fibroblast growth factor 8)
- PLP1 (proteolipid protein 1)
- NSMF (NMDA receptor synaptonuclear signaling and neuronal migration factor)
- APTX (aprataxin)
- FGD4 (FYVE, RhoGEF and PH domain containing 4)
- ZBTB20 (zinc finger and BTB domain containing 20)
- GBA1 (glucosylceramidase beta 1)
- TACR3 (tachykinin receptor 3)
- MFN2 (mitofusin 2)
- B3GLCT (beta 3-glucosyltransferase)
- ERLIN2 (ER lipid raft associated 2)
- VPS13A (vacuolar protein sorting 13 homolog A)
- GDAP1 (ganglioside induced differentiation associated protein 1)
- INF2 (inverted formin 2)
- BAG3 (BAG cochaperone 3)
- WDR11 (WD repeat domain 11)
- B4GALNT1 (beta-1,4-N-acetyl-galactosaminyltransferase 1)
- SBF2 (SET binding factor 2)
- DNM2 (dynamin 2)
- PRICKLE2 (prickle planar cell polarity protein 2)
- GNB4 (G protein subunit beta 4)
- MECP2 (methyl-CpG binding protein 2)
- ALS2 (alsin Rho guanine nucleotide exchange factor ALS2)
- LITAF (lipopolysaccharide induced TNF factor)
- ATP7A (ATPase copper transporting alpha)
- PRPS1 (phosphoribosyl pyrophosphate synthetase 1)
- TRPV4 (transient receptor potential cation channel subfamily V member 4)
- KISS1R (KISS1 receptor)
- PMP22 (peripheral myelin protein 22)
- POLG (DNA polymerase gamma, catalytic subunit)
- HESX1 (HESX homeobox 1)
- GARS1 (glycyl-tRNA synthetase 1)
- REEP2 (receptor accessory protein 2)
- FBXO38 (F-box protein 38)
- ANO10 (anoctamin 10)
- FXN (frataxin)
- L1CAM (L1 cell adhesion molecule)
- SPRY4 (sprouty RTK signaling antagonist 4)
- C19orf12 (chromosome 19 open reading frame 12)
- HS6ST1 (heparan sulfate 6-O-sulfotransferase 1)
- ATL1 (atlastin GTPase 1)
- GBA2 (glucosylceramidase beta 2)
